Organism: Homo sapiens
Source: Harmonizome dataset Kinase Library Serine Threonine Kinome Atlas
Set type: kinase
Association: substrate-kinase associations from high-thorughput phosphoproteomics data
Measurement: protein phosphorylation by PSPA

Genes (100):
- TPH1 (tryptophan hydroxylase 1)
- TRA2A (transformer 2 alpha homolog)
- PPP1R8 (protein phosphatase 1 regulatory subunit 8)
- PDE3B (phosphodiesterase 3B)
- H2BC3 (H2B clustered histone 3)
- SCAF1 (SR-related CTD associated factor 1)
- ARHGAP11A (Rho GTPase activating protein 11A)
- MACF1 (microtubule actin crosslinking factor 1)
- CACNA1C (calcium voltage-gated channel subunit alpha1 C)
- NCOR1 (nuclear receptor corepressor 1)
- OSBPL5 (oxysterol binding protein like 5)
- SENP2 (SUMO specific peptidase 2)
- USP13 (ubiquitin specific peptidase 13)
- MCOLN2 (mucolipin TRP cation channel 2)
- TWIST1 (twist family bHLH transcription factor 1)
- PFKFB2 (6-phosphofructo-2-kinase/fructose-2,6-biphosphatase 2)
- TOP2A (DNA topoisomerase II alpha)
- SSH3 (slingshot protein phosphatase 3)
- PRDM2 (PR/SET domain 2)
- YJU2B (YJU2 splicing factor homolog B)
- RASSF1 (Ras association domain family member 1)
- UBE2O (ubiquitin conjugating enzyme E2 O)
- KIF23 (kinesin family member 23)
- PLK1 (polo like kinase 1)
- MATR3 (matrin 3)
- CASP9 (caspase 9)
- DEPDC5 (DEP domain containing 5, GATOR1 subcomplex subunit)
- DLC1 (DLC1 Rho GTPase activating protein)
- SASH1 (SAM and SH3 domain containing 1)
- ZNF687 (zinc finger protein 687)
- PELI1 (pellino E3 ubiquitin protein ligase 1)
- USP40 (ubiquitin specific peptidase 40)
- KLHDC7B (kelch domain containing 7B)
- PTPDC1 (protein tyrosine phosphatase domain containing 1)
- CTDSPL2 (CTD small phosphatase like 2)
- PANK2 (pantothenate kinase 2)
- SRSF2 (serine and arginine rich splicing factor 2)
- MVD (mevalonate diphosphate decarboxylase)
- TOR4A (torsin family 4 member A)
- DMAP1 (DNA methyltransferase 1 associated protein 1)
- IER2 (immediate early response 2)
- HUWE1 (HECT, UBA and WWE domain containing E3 ubiquitin protein ligase 1)
- SON (SON DNA and RNA binding protein)
- TRIM17 (tripartite motif containing 17)
- EPS8L2 (EPS8 signaling adaptor L2)
- EMSY (EMSY transcriptional repressor, BRCA2 interacting)
- HEATR3 (HEAT repeat containing 3)
- XAF1 (XIAP associated factor 1)
- CTR9 (CTR9 component of Paf1/RNA polymerase II complex)
- TNFRSF11A (TNF receptor superfamily member 11a)
- LYAR (Ly1 antibody reactive)
- NFATC2 (nuclear factor of activated T cells 2)
- CHERP (calcium homeostasis endoplasmic reticulum protein)
- KCNN2 (potassium calcium-activated channel subfamily N member 2)
- LYL1 (LYL1 basic helix-loop-helix family member)
- DRD3 (dopamine receptor D3)
- CYS1 (cystin 1)
- MIDEAS (mitotic deacetylase associated SANT domain protein)
- PRKD1 (protein kinase D1)
- PRKD2 (protein kinase D2)
- PRKD3 (protein kinase D3)
- CERK (ceramide kinase)
- DSP (desmoplakin)
- DST (dystonin)
- JPT1 (Jupiter microtubule associated homolog 1)
- PDE11A (phosphodiesterase 11A)
- OBSCN (obscurin, cytoskeletal calmodulin and titin-interacting RhoGEF)
- SORBS2 (sorbin and SH3 domain containing 2)
- SAMSN1 (SAM domain, SH3 domain and nuclear localization signals 1)
- PPP1R13L (protein phosphatase 1 regulatory subunit 13 like)
- RAPGEF2 (Rap guanine nucleotide exchange factor 2)
- PYGO2 (pygopus family PHD finger 2)
- CDCA2 (cell division cycle associated 2)
- ZNF337 (zinc finger protein 337)
- RARA (retinoic acid receptor alpha)
- RARG (retinoic acid receptor gamma)
- SP100 (SP100 nuclear body protein)
- SF1 (splicing factor 1)
- PPFIBP1 (PPFIB scaffold protein 1)
- NHS (NHS actin remodeling regulator)
- NCAPH (non-SMC condensin I complex subunit H)
- ZNF318 (zinc finger protein 318)
- CDC26 (cell division cycle 26)
- GPR174 (G protein-coupled receptor 174)
- PPIP5K2 (diphosphoinositol pentakisphosphate kinase 2)
- ZFC3H1 (zinc finger C3H1-type containing)
- INCENP (inner centromere protein)
- ASH1L (ASH1 like histone lysine methyltransferase)
- MEPCE (methylphosphate capping enzyme)
- SYN1 (synapsin I)
- GABRB3 (gamma-aminobutyric acid type A receptor subunit beta3)
- ZC3H13 (zinc finger CCCH-type containing 13)
- GRIN1 (glutamate ionotropic receptor NMDA type subunit 1)
- GTSE1 (G2 and S-phase expressed 1)
- C4orf54 (chromosome 4 open reading frame 54)
- SRRM2 (serine/arginine repetitive matrix 2)
- RSBN1 (round spermatid basic protein 1)
- KCNK9 (potassium two pore domain channel subfamily K member 9)
- MORC3 (MORC family CW-type zinc finger 3)
- SUCO (SUN domain containing ossification factor)

Gene list: CAMK1B
pregnancy up-regulated nonubiquitous CaM kinase. PNCK is a member of the calcium/calmodulin-dependent protein kinase family of protein serine/threonine kinases (see CAMK1; MIM 604998) (Gardner et al., 2000 [PubMed 10673339]).[supplied by OMIM, Mar 2008] (NCBI Entrez Gene Database, 139728)
